Curated Gene Ontology annotations of one organism
Evidence codes: EXP inferred from experiment; IPI physical interaction; ISS sequence or structural similarity

extracellular region (cellular component, GO:0005576)
- P81662 (DELTA-stichotoxin-She4a): located in, ISS
- A0A0X1KGZ5 (Alpha-amylase inhibitor helianthamide): located in, ISS

nematocyst (cellular component, GO:0042151)
- P07845 (DELTA-stichotoxin-She4b): located in, EXP PMID:16432881
- P81662: located in, ISS

identical protein binding (molecular function, GO:0042802)
- P07845: enables, IPI with UniProtKB:P07845 PMID:24418371

Organism: Stichodactyla helianthus
